# hydrogen peroxide biosynthetic process

Organism: Mus musculus
Source: Gene Ontology annotations
Aspect: biological process
Evidence codes: IDA direct assay; IEA electronic annotation; IMP mutant phenotype; ISO sequence orthology; ISS sequence or structural similarity

The chemical reactions and pathways resulting in the formation of hydrogen peroxide (H2O2), a potentially harmful byproduct of aerobic cellular respiration which can cause damage to DNA.

Genes annotated directly (13):
- Abcc1 (ATP-binding cassette, sub-family C member 1): acts upstream of or within, IMP (occurs in aorta) PMID:26908299
- Acox1 (acyl-Coenzyme A oxidase 1, palmitoyl): involved in, ISS; ISO
- Cyba (cytochrome b-245, alpha polypeptide): involved in, ISO; IEA
- Cybb (cytochrome b-245, beta polypeptide): acts upstream of or within, IMP (occurs in T cell) PMID:15258578
- Cyp1a1 (cytochrome P450, family 1, subfamily a, polypeptide 1): acts upstream of or within, IMP PMID:14980704
- Cyp1a2 (cytochrome P450, family 1, subfamily a, polypeptide 2): acts upstream of or within, IMP PMID:14980704
- Duox1 (dual oxidase 1): involved in, IDA PMID:32929281; ISO; IEA
- Duox2 (dual oxidase 2): involved in, ISO
- Duoxa1 (dual oxidase maturation factor 1): involved in, IDA PMID:32929281; IEA; ISO
- Duoxa2 (dual oxidase maturation factor 2): involved in, IEA; ISO
- Ncf1 (neutrophil cytosolic factor 1): acts upstream of or within, IMP (occurs in T cell) PMID:15258578
- Sod1 (superoxide dismutase 1, soluble): acts upstream of or within, IMP (occurs in endothelial cell; occurs in mesenteric artery) PMID:14679182 | involved in, ISO; IEA
- Sod2 (superoxide dismutase 2, mitochondrial): involved in, ISO; IEA

Complexes and other annotated entities (1):
- DUOX1-DUOXA1 dual oxidase complex: involved in, IDA PMID:32929281

Identifier: GO:0050665
Synonyms: H2O2 biosynthetic process; hydrogen peroxide anabolism; hydrogen peroxide biosynthesis; hydrogen peroxide formation; hydrogen peroxide generation; hydrogen peroxide synthesis
Parent terms: is a hydrogen peroxide metabolic process; is a reactive oxygen species biosynthetic process
